# ABpraapaa

Organism: Caenorhabditis elegans
Source: Alliance of Genome Resources curated wild-type expression

embryonic cell

Genes expressed here (6):
- hlh-2 (Helix-loop-helix protein hlh-2): (Nematoda Life Stage, immunohistochemistry) PMID:9187144
- cnd-1 (Neurogenic differentiation factor 1): (Nematoda Life Stage, in situ reporter) PMID:18587405
- egl-18 (Putative transcription factor egl-18): (Nematoda Life Stage, in situ reporter) PMID:11532911
- ten-1 (EGF-like domain-containing protein;Teneurin-1;Tox-GHH domain-containing protein): (Nematoda Life Stage, in situ reporter) PMID:15936327
- pes-1 (Forkhead box protein pes-1): (Nematoda Life Stage, in situ reporter) PMID:8162851
- elt-6 (Transcription factor elt-6): (Nematoda Life Stage, in situ reporter) PMID:11532911

Identifier: WBbt:0006108
Parent terms: is a embryonic cell
